Disease: Elliptocytosis 3
Species: Homo sapiens
Database: Rat Genome Database disease ontology annotations
Identifier: DOID:9003801
Synonyms: EL3
Parent terms: is a hereditary elliptocytosis
Evidence codes: IAGP association of genotype and phenotype

Genes annotated directly (1):
- SPTB (spectrin beta, erythrocytic): IAGP from ClinVar; IAGP from OMIM; IAGP from ClinVar PMID:19168783; 1 more
